intestinal D-glucose absorption
Macaca mulatta, Gene Ontology annotations

Uptake of D-glucose into the blood by absorption from the small intestine.

Identifier: GO:0001951
Parent terms: is a intestinal hexose absorption
Aspect: biological process
Evidence codes: IEA electronic annotation

Genes annotated directly (2):
- PLS1 (plastin 1): involved in, IEA
- VIL1 (villin 1): involved in, IEA
